# PD171572

Organism: Homo sapiens
Source: Probes & Drugs

Targets (17):
- ABCB1 (ATP binding cassette subfamily B member 1): cellular pActivity 5.92
- ALDH1A1 (aldehyde dehydrogenase 1 family member A1): biochemical pActivity 4.6
- CYP3A4 (cytochrome P450 family 3 subfamily A member 4): biochemical pActivity 5.1
- FBXO3 (F-box protein 3): biochemical pActivity 4.78
- FFP: biochemical pActivity 4.45
- GLA (galactosidase alpha): biochemical pActivity 4.5
- HPGD (15-hydroxyprostaglandin dehydrogenase): biochemical pActivity 4.8
- HSD17B10 (hydroxysteroid 17-beta dehydrogenase 10): biochemical pActivity 4.8
- KDM4E (lysine demethylase 4E): biochemical pActivity 5.45
- KMT2A (lysine methyltransferase 2A): biochemical pActivity 4.4
- MAOA (monoamine oxidase A): biochemical pActivity 5.32
- MAOB (monoamine oxidase B): biochemical pActivity 6.8
- MAPK1 (mitogen-activated protein kinase 1): biochemical pActivity 4.9
- MAPT (microtubule associated protein tau): biochemical pActivity 5.35
- MEN1 (menin 1): biochemical pActivity 4.4
- SMN1 (survival of motor neuron 1, telomeric): biochemical pActivity 5.0
- THRB (thyroid hormone receptor beta): biochemical pActivity 5.35
